Organism: Xenopus tropicalis
Source: Gene Ontology annotations
Aspect: molecular function
Evidence codes: IBA biological aspect of ancestor; IEA electronic annotation

Genes annotated directly (1):
- srm: enables, IEA; IBA

GO term: spermidine synthase activity
Catalysis of the reaction: S-adenosylmethioninamine + putrescine = 5'-methylthioadenosine + spermidine.
Identifier: GO:0004766
Parent terms: is a transferase activity, transferring alkyl or aryl (other than methyl) groups
